# Tapasin-ERp57 complex (GO:0061779)

Organism: Mus musculus
Source: miEAA, GO Annotations indirect mature

microRNAs (11):
mmu-miR-1195, mmu-miR-181a-5p, mmu-miR-298-5p, mmu-miR-3082-5p, mmu-miR-3089-5p, mmu-miR-3474, mmu-miR-665-3p, mmu-miR-709, mmu-miR-759, mmu-miR-804, mmu-miR-876-5p
